Organism: Homo sapiens
Source: Harmonizome dataset Biocarta Pathways
Set type: pathway
Association: protein-pathway associations from curated pathways
Measurement: association by literature curation

Genes (15):
CHD3, CHD4, HDAC1, HDAC2, MBD1, MBD2, MBD3, MECP2, MTA2, RBBP4, RBBP7, SAP18, SAP30, SIN3A, SIN3B

Gene set: mechanisms of transcriptional repression by dna methylation
